positive regulation of timing of anagen
Macaca mulatta, Gene Ontology annotations

Any process that activates or increases the frequency, rate or extent of timing of anagen, the growth phase of the hair cycle.

Identifier: GO:0051885
Parent terms: is a positive regulation of hair follicle maturation; is a regulation of timing of anagen
Regulates: positively regulates anagen
Aspect: biological process
Evidence codes: IEA electronic annotation

Genes annotated directly (1):
- WNT5A (Wnt family member 5A): involved in, IEA
